Organism: Homo sapiens
Source: miEAA, miRPathDB GO Biological process mature

microRNAs (1):
- hsa-miR-376c-3p

microRNA set: melanosome transport
